microRNA set: cellular response to interleukin-7
Species: Homo sapiens
Database: miEAA, miRPathDB GO Biological process mature

microRNAs (8):
- hsa-miR-126-3p
- hsa-miR-146a-3p
- hsa-miR-148a-3p
- hsa-miR-194-5p
- hsa-miR-223-3p
- hsa-miR-23b-3p
- hsa-miR-29b-1-5p
- hsa-miR-615-3p
